# ammonium transmembrane transporter activity (GO:0008519)

Organism: Mus musculus
Source: miEAA, GO Annotations indirect mature

microRNAs (31):
- mmu-miR-136-5p
- mmu-miR-150-5p
- mmu-miR-15a-5p
- mmu-miR-188-5p
- mmu-miR-1971
- mmu-miR-1981-5p
- mmu-miR-24-3p
- mmu-miR-297a-5p
- mmu-miR-297b-5p
- mmu-miR-297c-5p
- mmu-miR-3064-5p
- mmu-miR-3085-3p
- mmu-miR-3087-3p
- mmu-miR-3097-5p
- mmu-miR-3110-5p
- mmu-miR-324-3p
- mmu-miR-329-3p
- mmu-miR-335-5p
- mmu-miR-3470a
- mmu-miR-362-3p
- mmu-miR-466f-3p
- mmu-miR-466i-3p
- mmu-miR-466m-3p
- mmu-miR-466o-3p
- mmu-miR-5125
- mmu-miR-5127
- mmu-miR-568
- mmu-miR-664-3p
- mmu-miR-703
- mmu-miR-7b-5p
- mmu-miR-9-5p
